capillary hemangioma
Xenopus tropicalis, Alliance of Genome Resources disease annotations

A hemangioma that is characterized by the presence of capillary-sized vascular channels without prominent epithelioid endothelial cells.

Identifier: DOID:2725
Synonyms: capillary haemangioma; capillary hemangiomas; cellular hemangioma of infancy; congenital vascular hamartoma; congenital vascular naevus; infantile hemangioma
Parent terms: is a bone benign neoplasm; is a capillary disease; is a hemangioma; is a orbital disease
Child terms with annotated genes: pulmonary venoocclusive disease 2 (1); hemangioblastoma (16)
Evidence codes: IEA electronic annotation

Associated genes (7):
- antxr1 (ANTXR cell adhesion molecule 1): implicated via orthology, IEA based on ANTXR1 (Hsa)
- ccn1 (cellular communication network factor 1): marker via orthology, IEA based on CCN1 (Hsa)
- flt4 (fms related tyrosine kinase 4): implicated via orthology, IEA based on FLT4 (Hsa)
- kdr (kinase insert domain receptor): implicated via orthology, IEA based on KDR (Hsa)
- slc2a1 (solute carrier family 2 (facilitated glucose transporter), member 1): marker via orthology, IEA based on SLC2A1 (Hsa)
- vegfa (vascular endothelial growth factor A): marker via orthology, IEA based on VEGFA (Hsa)
- vegfb (vascular endothelial growth factor B): marker via orthology, IEA based on VEGFA (Hsa)

Further genes annotated to more specific terms (17):
ccnd1, cxcr4, dll4, eif2ak4, epas1, hey1, hif1a, LOC100489735, LOC100491214, notch4, slc18a1, slc18a1.3, slc18a1.4, slc18a1.5, slc18a1.7, slc18a1.8, vhl
